Set: PMC3278830 F3
Species: Homo sapiens
Database: Enrichr library PFOCR Pathways 2023
Study: PMC3278830
Set type: genes read from a pathway figure of a published paper
Resource: https://pfocr.wikipathways.org/

Genes (25):
PFN2, NR1H3, ITGA1, MCM6, HNF4A, ITGA6, ACTB, ADH7, PSMB8, MYH14, MGST1, RRAS2, GSTK1, NRAS, ANAPC2, CYP2E1, RXRG, UGT2A1, GSTM5, CHEK1, NR5A2, ACTN4, FGF1, GSTM3, WEE1
